nitronate monooxygenase activity
Arabidopsis thaliana, Gene Ontology annotations

Catalysis of the reaction: ethylnitronate + O2 = acetaldehyde + nitrite.

Identifier: GO:0018580
Synonyms: nitronate:oxygen 2-oxidoreductase (nitrite-forming) activity
Parent terms: is a oxidoreductase activity, acting on single donors with incorporation of molecular oxygen, incorporation of one atom of oxygen (internal monooxygenases or internal mixed function oxidases)
Aspect: molecular function
Evidence codes: IEA electronic annotation

Genes annotated directly (1):
- AT5G64250 (Aldolase-type TIM barrel family protein): enables, IEA
